autosomal recessive intellectual developmental disorder 66
Drosophila melanogaster, Alliance of Genome Resources disease annotations

An autosomal recessive intellectual developmental disorder that is characterized by delayed speech development, neuropsychiatric symptoms, and relatively normal life span and that has material basis in homozygous mutation in the C12ORF4 gene on chromosome 12p13.

Identifier: DOID:0081227
Synonyms: INTELLECTUAL DISABILITY, AUTOSOMAL RECESSIVE 66; mental retardation, autosomal recessive 66; MRT66
Parent terms: is a autosomal recessive intellectual developmental disorder
Evidence codes: IEA electronic annotation

Associated genes (1):
- CG9986 (uncharacterized protein): implicated via orthology, IEA based on FERRY3 (Hsa)
